# colony shape: abnormal

Organism: Saccharomyces cerevisiae S288C
Source: Saccharomyces Genome Database phenotype annotations

The shape of colonies of cells growing on a solid substrate.

Genes whose perturbation gives this phenotype (10):
- FES1 (Hsp70 nucleotide exchange factor FES1): null, classical genetics, defective in mat formation on low-agar plates, a biofilm-like behavior PMID:17947402
- FLO11 (Flo11p): null, classical genetics, mutant lacks fibrous interconnections between cells in a colony that are observed in the wild strain PMID:21875945
- GEM1 (ERMES complex Ca(2+)-binding regulatory GTPase GEM1): null, classical genetics, wrinkled colonies form during growth on YPD plus 100 mM CaCl2 PMID:10220001
- PFK1 (6-phosphofructokinase subunit alpha): unspecified, classical genetics, colony morphology; colonies are rough and sectored colonies vs smooth round colonies of wild-type PMID:11221662
- SFL1 (Sfl1p): null, classical genetics, increased contact angle of colony relative to colony of wild type cells PMID:15111392
- SSA1 (Hsp70 family ATPase SSA1): null, classical genetics, partially defective in mat formation on low-agar plates, a biofilm-like behavior PMID:17947402
- SSE1 (adenyl-nucleotide exchange factor SSE1): null, classical genetics, defective in mat formation on low-agar plates, a biofilm-like behavior PMID:17947402
- TIM18 (Tim18p): null, classical genetics, colonies are irregular and scallop shaped; reversible with cycloheximide addition PMID:14504216
- ULP1 (SUMO protease ULP1): conditional, classical genetics, permissive temperature (24°C), irregular shaped colonies of various size PMID:15169880
- YDJ1 (type I HSP40 co-chaperone YDJ1): null, classical genetics, defective in mat formation on low-agar plates, a biofilm-like behavior PMID:17947402
